Megalencephaly polymicrogyria and hydrocephalus (MPPH) syndrome
Homo sapiens, Enrichr library Rare Diseases AutoRIF Gene Lists

Set type: genes associated with a disease
Resource: https://amp.pharm.mssm.edu/geneshot/

Genes (15):
RHEB, PTEN, GFAP, TBC1D7, FRY, DRD1, NSD1, MTOR, POMC, PIK3R2, PDK1, AKT3, CCND2, PIK3CA, POLE
